Organism: Homo sapiens
Source: ChEA3 tissue library, prostate
Content: genes co-expressed with the factor in samples of this tissue

Co-expressed genes (300):
USP9YP27, XKRYP7, ABC13-48559800H2.1, MTX1LP, RP4-613B23.5, SHLD1, XKRY, DPPA2, NRBF2P3, RP5-1118D24.2, HMGN1P5, RP11-404O13.4, RP5-892F13.2, MPTX1, CD1A, CHIAP1, RP11-666A1.7, YTHDF2P1, RAD1P2, CYCSP51, RP5-908D6.1, RP5-1053E7.3, PRAMEF1, OR10J2P, CD1B,
RIT1, MT2P1, RP11-272L13.2, RP4-604A21.1, RP5-1065J22.2, RP11-190A12.7, RP11-451O13.1, AKR1B10P2, IGLV3-22, RP11-357E16.1, MAP2K4P1, COX6CP13, RP11-558F24.2, RP1-228H13.2, RP11-430G17.1, BLACE, S100A7A, HMGN2P17, RP4-620F22.3, HSPE1P25, RXFP4, ETV3L, RP11-413E1.2, CSF3R, ZNF271P,
MNDA, MRPL53P1, RP11-540D14.8, RPS3AP12, USP9YP6, RPS13P2, RP11-403I13.10, CTSS, GDPD2, RP4-717I23.2, RP11-347J14.4, S100A9, RP3-477M7.5, REG1B, RP11-363H12.1, PTAFR, RP11-272L13.4, RP11-32B5.2, FCGR1CP, RP11-462B18.1, FGR, DNAJB7, CDC42SE1, NPM1P39, RP11-544O24.2,
PKN2, TTC24, RPL39P6, VHLL, CD1D, TNFSF11, CD1C, RP11-569G9.7, RPL26P9, RPL12P14, CLCA3P, S100A5, FTH1P22, XXBAC-BPG111L9.8, HORMAD1, GNAT2, SDHDP6, ZNF223, GP2, RPL7AP15, IL6R, KRT8P45, SMAP2, UBQLN4P1, PSMD8P1,
GAPDHP32, RP11-82K18.2, CFAP52, CSTF3, UBE2Q1, TUBBP10, CDNF, VSIG8, DUS4L, ANAPC10, ZDHHC18, NAP1L2, NTRK1, CNGB3, SKOR2, VPS72, TIPE2, HNRNPH2, CD53, UTS2, ELMOD1, DYTN, SEC63P1, CYP7A1, PADI4,
RP11-54D18.2, SPACA7, FNDC7, RP11-216N14.5, FABP2, RNF8, RP4-789D17.4, S100A8, PDCL, FCER1A, ANXA9, MRPL9, MDH1B, TRMO, TMEM221, PADI6, RP11-231P20.5, PRUNE1, TDRKH, PRDM9, TNFRSF1B, RP5-849H19.2, AQP10, ZBTB6, THEM5,
STEAP1B, AIM2, ZNF24, FCRL3, CELF3, LYSMD1, DBIL5P2, FDX1, RP11-430H12.2, NADK, CFAP45, RPS25, VPS45, FCRL6, CTD-2547L16.3, RP11-603J24.7, FCRL1, MIOX, RP11-334A14.2, C2orf80, MTX1, VRTN, FCGR1A, RP11-111K18.1, CIMAP2,
AC241377.1, PGD, MTRR, TSACC, RPEP3, MADCAM1, RP11-216N14.7, RPL36AP26, USP9YP32, USP9YP7, ZNF177, LRRC71, TPM3, PDSS2, QNG1, AC243756.1, TOR1A, ANKRD55, HSD3BP4, GLOD4, CD5L, THEMIS2, RP1-125I3.4, INIP, YAE1,
GTF2B, MIER1, COPB2, GARIN2, SNAPIN, APOC1P1, GNPDA2, HS2ST1, ISCA1, CYCSP52, FOLH1B, UGT2B4, NR0B2, DAOA, AGR3, CTBS, STXBP3, RPS6KA1, PADI2, DDX43, TXNIP, INKA2, RPL6, ATF1, PSMA4,
PSMC1, RP11-235D19.2, TCF24, RP4-593M8.1, RP11-101O6.2, AC231657.1, GBA1, PIK3CD, ANKRD49, HNRNPC, RPRD1A, AGO4, MBIP, CHMP5, CTBP2P8, LIG4, MTNAP1, SH2D2A, RP11-759F5.1, SIGLEC16, RAMAC, PRPSAP2, TSPAN2, TSEN15P2, CAP1,
CHRNB2, RP11-475E11.2, LLNLF-173C4.2, TMEM167B, INS, BLK, UBE2D3P3, RP11-182I10.1, RP11-274B21.12, BLOC1S5-TXNDC5, C2CD4D, RP11-182I10.2, PGA3, GMNN, AC009977.1, YIPF6, HTR5A, C8B, CTC-539A10.7, RP11-4K3__A.3, S100A3, CD52, MINDY1, FOXI3, PSMA6,
RP11-454P7.3, CAAP1, KRT17P5, CAGE1, USH1G, UBA2, ZNF763, UBE2L5, XKR8, RP3-476K8.4, CHTOP, SLC71A1, DDI2, SF3B6, TAX1BP1, RUMY2, AC242988.1, OR7A5, ZBTB2, TGS1, PMF1, ETV3, SYF2, NXT2, AL138479.3

Transcription factor: ZNF155 (zinc finger protein 155)
